# Cetuximab Resistance in Colorectal Cancer

Organism: Homo sapiens
Source: Enrichr library Elsevier Pathway Collection
Set type: genes taking part in a curated pathway
Resource: http://www.transgene.ru/disease-pathways/

Genes (64):
- ABCG2 (ATP binding cassette subfamily G member 2 (JR blood group))
- ADAM17 (ADAM metallopeptidase domain 17)
- AKT1 (AKT serine/threonine kinase 1)
- AREG (amphiregulin)
- AURKA (aurora kinase A)
- AXL (AXL receptor tyrosine kinase)
- BAD (BCL2 associated agonist of cell death)
- BRAF (B-Raf proto-oncogene, serine/threonine kinase)
- BTC (betacellulin)
- CAV1 (caveolin 1)
- CBL (Cbl proto-oncogene)
- CCND1 (cyclin D1)
- CDKN1B (cyclin dependent kinase inhibitor 1B)
- DHX9 (DExH-box helicase 9)
- DNM2 (dynamin 2)
- DUSP4 (dual specificity phosphatase 4)
- E2F1 (E2F transcription factor 1)
- EGF (epidermal growth factor)
- EGFR (epidermal growth factor receptor)
- EIF4EBP1 (eukaryotic translation initiation factor 4E binding protein 1)
- EPS15 (epidermal growth factor receptor pathway substrate 15)
- EPS15L1 (epidermal growth factor receptor pathway substrate 15 like 1)
- ERBB2 (erb-b2 receptor tyrosine kinase 2)
- ERBB3 (erb-b2 receptor tyrosine kinase 3)
- ERBB4 (erb-b2 receptor tyrosine kinase 4)
- EREG (epiregulin)
- FABP3 (fatty acid binding protein 3)
- FLT1 (fms related receptor tyrosine kinase 1)
- GRB2 (growth factor receptor bound protein 2)
- HBEGF (heparin binding EGF like growth factor)
- HGF (hepatocyte growth factor)
- HGS (hepatocyte growth factor-regulated tyrosine kinase substrate)
- IGF1 (insulin like growth factor 1)
- IGF1R (insulin like growth factor 1 receptor)
- IGFBP3 (insulin like growth factor binding protein 3)
- IGFBP4 (insulin like growth factor binding protein 4)
- KDR (kinase insert domain receptor)
- KRAS (KRas proto-oncogene, GTPase)
- MDM2 (MDM2 proto-oncogene)
- MET (MET proto-oncogene, receptor tyrosine kinase)
- MTOR (mechanistic target of rapamycin kinase)
- MYB (MYB proto-oncogene, transcription factor)
- NOS2 (nitric oxide synthase 2)
- NRG1 (neuregulin 1)
- NRG2 (neuregulin 2)
- NRG3 (neuregulin 3)
- NRG4 (neuregulin 4)
- PCNA (proliferating cell nuclear antigen)
- PIK3CA (phosphatidylinositol-4,5-bisphosphate 3-kinase catalytic subunit alpha)
- PIKFYVE (phosphoinositide kinase, FYVE-type zinc finger containing)
- PLAUR (plasminogen activator, urokinase receptor)
- PRKCE (protein kinase C epsilon)
- PRKDC (protein kinase, DNA-activated, catalytic subunit)
- PTEN (phosphatase and tensin homolog)
- PTGS2 (prostaglandin-endoperoxide synthase 2)
- SHC1 (SHC adaptor protein 1)
- SLC5A1 (solute carrier family 5 member 1)
- SOS1 (SOS Ras/Rac guanine nucleotide exchange factor 1)
- STAT3 (signal transducer and activator of transcription 3)
- STAT5A (signal transducer and activator of transcription 5A)
- TGFA (transforming growth factor alpha)
- TP53 (tumor protein p53)
- VEGFA (vascular endothelial growth factor A)
- XPO1 (exportin 1)
